DrugBank Drug Targets
Organism: Homo sapiens
Source: Harmonizome
Sets of proteins targeted by drugs by manual literature curation

Aspartate Beryllium Trifluoride: CTDSP1
1-[1'-(3-phenylacryloyl)spiro[1-benzofuran-3,4'-piperidin]-5-yl]methanamine: TPSAB1
N-Omega-Propyl-L-Arginine: NOS1, NOS2
[1-(1-Methyl-4,5-Dioxo-Pent-2-Enylcarbamoyl)-2-Phenyl-Ethyl]-Carbamic Acid Benzyl Ester: CTSF
Guanosine-3'-Monophosphate-5'-Diphosphate: ARF1
Benzoylformic Acid: HAO1
4-(1,3-Benzodioxol-5-Yl)-5-(5-Ethyl-2,4-Dihydroxyphenyl)-2h-Pyrazole-3-Carboxylic Acid: HSP90AA1
5-CYANO-FURAN-2-CARBOXYLIC ACID [5-HYDROXYMETHYL-2-(4-METHYL-PIPERIDIN-1-YL)-PHENYL]-AMIDE: CSF1R
[1-(3-CHLORO-2-FORMYL-PHENYLCARBAMOYL)-2-METHYL-PROPYL]-CARBAMIC ACID TERT-BUTYL ESTER: CELA1
Methyl alpha-D-mannoside: MBL2
  A methyl mannoside having alpha-configuration at the anomeric centre. (Chemical Entities of Biological Interest Ontology, CHEBI_43943)
3-(5-methoxy-1H-indol-3-yl)propanoic acid: PPARG
S-(P-Nitrobenzyl)Glutathione: GSTP1
1-Deoxy-1-Methoxycarbamido-Beta-D-Gluco-2-Heptulopyranosonamide: PYGM
Dinor-N(Omega)-Hydroxy-L-Arginine: ARG1
THIENO[3,2-B]PYRIDINE-2-SULFONIC ACID [1-(1-AMINO-ISOQUINOLIN-7-YLMETHYL)-2-OXO-PYRROLDIN-3-YL]-AMIDE: F10
  A thienopyridine that has formula C21H19N5O3S2. (Chemical Entities of Biological Interest Ontology, CHEBI_40318)
Cysteine-Methylene-Carbamoyl-1,10-Phenanthroline: FABP4
trans-4-(7-carbamoyl-1H-benzimidazol-2-yl)-1-propylpiperidinium: PARP1
N,4-Dihydroxy-N-Oxo-3-(Sulfooxy)Benzenaminium: ARSA
Coa-S-Acetyl 5-Bromotryptamine: AANAT
N-(3-(Aminomethyl)Benzyl)Acetamidine: NOS1, NOS2, NOS3
5,5-dimethyl-2-morpholin-4-yl-5,6-dihydro-1,3-benzothiazol-7(4H)-one: PIK3CG
(2S)-2-({6-[(3-AMINO-5-CHLOROPHENYL)AMINO]-9-ISOPROPYL-9H-PURIN-2-YL}AMINO)-3-METHYLBUTAN-1-OL: CDK6
3,5-Dimethyl-1h-Pyrazole-4-Carboxylic Acid Ethyl Ester: PDE4D
2-HYDROXY-5-(2-MERCAPTO-ETHYLSULFAMOYL)-BENZOIC ACID: CASP3
5-(4'-AMINO-1'-ETHYL-5',8'-DIFLUORO-1'H-SPIRO[PIPERIDINE-4,2'-QUINAZOLINE]-1-YLCARBONYL)PICOLINONITRILE: NOS2
(3R)-METHYLCARBAMOYL-7-SULFOAMINO-3,4-DIHYDRO-1H-ISOQUINOLINE-2-CARBOXYLIC ACID BENZYL ESTER: PTPN1
N~4~-methyl-N~4~-(3-methyl-1H-indazol-6-yl)-N~2~-(3,4,5-trimethoxyphenyl)pyrimidine-2,4-diamine: KDR
Beta-Dadf, Msa, Multisubstrate Adduct Inhibitor: ATIC
Recombinant alpha 1-antitrypsin: SERPINA1
4'-FLUORO-1,1'-BIPHENYL-4-CARBOXYLIC ACID: BCL2L1
